canonical NF-kappaB signal transduction
Xenopus tropicalis, Gene Ontology annotations

An intracellular signaling cassette characterized by the I-kappaB-kinase (IKK)-dependent activation of NF-kappaB, also known as the canonical NF-kappaB signaling cascade. The cascade begins with activation of a trimeric IKK complex (consisting of catalytic kinase subunits IKKalpha and/or IKKbeta, and the regulatory scaffold protein NEMO) and ends with the regulation of transcription of target genes by NF-kappaB. In a resting state, NF-kappaB dimers are bound to I-kappaB proteins, sequestering NF-kappaB in the cytoplasm. Phosphorylation of I-kappaB targets I-kappaB for ubiquitination and proteasomal degradation, thus releasing the NF-kappaB dimers, which can translocate to the nucleus to bind DNA and regulate transcription. The canonical NF-kappaB pathway is mainly stimulated by proinflammatory cytokines such as IL-1beta, tumor necrosis factor (TNF)-alpha, antigen ligands, and toll-like receptors (TLRs).

Identifier: GO:0007249
Synonyms: canonical NF-kappaB signaling cascade; I-kappaB kinase/NF-kappaB cascade; I-kappaB kinase/NF-kappaB signal transduction; I-kappaB kinase/NF-kappaB signaling
Parent terms: is a intracellular signaling cassette
Aspect: biological process
Evidence codes: IBA biological aspect of ancestor

Genes annotated directly: involved in, IBA (10):
- rel (v-rel avian reticuloendotheliosis viral oncogene homolog)
- nfkb1 (nuclear factor of kappa light polypeptide gene enhancer in B-cells 1)
- tlr7 (toll like receptor 7)
- nfkb2 (nuclear factor of kappa light polypeptide gene enhancer in B-cells 2)
- tlr9 (toll like receptor 9)
- rela (RELA proto-oncogene, NF-kB subunit)
- LOC100495962 (toll-like receptor 8)
- tlr8 (toll like receptor 8)
- relb (v-rel avian reticuloendotheliosis viral oncogene homolog B)
- ccdc71l (coiled-coil domain containing 71 like)
